Organism: Homo sapiens
Source: Harmonizome dataset JASPAR Predicted Human Transcription Factor Targets 2025
Set type: transcription factor
Association: target gene-transcription factor associations predicted using known transcription factor binding site motifs
Measurement: association by computational motif search

Genes (2500):
H4C15, H3C7, KLF18, ARL4A, GYPE, STK4, ZNF436, DUT, H2BC4, VDAC2, NUDT19, VWA2, POTEB3, SPATA17, FMO4, DHDDS, SLC39A13-AS1, LBHD1, TAS2R8, LCOR, PKN1, TCEAL7, PPIL2, C4BPA, HTRA2,
PKN2, RIPK2, AGTR2, OOSP1, OVOL2, NPEPPS, SNX7, SERPINA2, PDAP1, BUD31, WDR82, CREB5, PCDHGB5, CNTRL, ELOF1, COPS2, GRIK5, SLC4A2, RAD52, ERC1, RBMXL2, ING3, TMSB15C, ADRA2B, PGAP1,
FBL, EFCAB11, ZFP3, CD163, HOMER2, SIRPG, PCDHB11, PRR20E, NOP16, BARD1, PRKACB, MASTL, COL4A6, COL4A5, ANKMY2, NMBR, VTA1, PTPRK, CCDC190, HAS2, OR4K3, MRPL1, LMNB2, KBTBD11, MOB4,
ZDHHC13, SUGCT, MPLKIP, EREG, FBXL5, DIRAS3, RNF182, SLCO1B1, HECA, OR6T1, LIAS, RPL9, CUL4B, ST8SIA1, SOAT2, SYP, HOXA3, EPRS1, FAM53C, PTK2, MRPS22, NEB, ZNF735, ZNF175, OR4N2,
DNM3, CCDC91, MYL12A, POLR1D, YY2, SYF2, ACR, OPA3, CPLX2, HTR2B, CA9, TERB2, CDC25B, CENPB, TSSK1B, SINHCAF, FCRLB, AKAP14, DSPP, PRDX5, IFNA21, ALG10B, OMD, GRIA4, PCDHA4,
ANKRD37, ZPLD1, HS6ST2, CEACAM21, OR2M7, KCTD18, CEP192, RBM3, KIF23, ARHGAP19, COPG1, PCDHB9, AKAP9, DUSP18, NPY2R, OXTR, DCLRE1B, ZNF609, LCE3C, PSMB7, SEPSECS, OR6C70, LSR, PLBD1, MMAA,
ZNF726, HASPIN, TSBP1, CSDE1, CYSTM1, SARNP, ARF3, CHCHD5, DUSP19, TSHB, SLC25A15, EIF3F, H2AC21, TOMM7, LAG3, ZFYVE26, PARP6, SIDT2, DYRK2, ANKS4B, POLR1B, OR2A4, ZIM3, SLC9A7, FILIP1,
LPL, DCAF6, SPTSSA, SLC6A1, EPAS1, TMEM225, SNAP23, ZNF106, SMC1A, KCNMB3, SYT10, CPA4, DPF3, IVNS1ABP, ADRA1A, SLC22A10, RNF7, CDK8, LRRFIP2, CADM1, SDF2L1, CORO7-PAM16, MIMS1, RNMT, TAMM41,
IL36A, PLK4, KHNYN, NKAPL, CP, HPSE2, CR1, NFXL1, ENOSF1, UVRAG, AAAS, SHBG, UBA6, CDC73, MMP26, ICAM1, GCNA, MCCC1, USP20, RNF138, KCNA7, RORA, FAM177A1, EXO1, EFCAB5,
ERC2, HEXA, NMUR2, LDHAL6B, HSP90B1, CCDC97, VN1R2, MTMR1, MED14, POTEB, ANAPC10, MSLN, ZNF185, PNISR, SMUG1, TIMM29, CFAP276, NUBP2, TNFSF13B, PLPPR2, KLRC2, DLEC1, KIAA0825, RNFT2, CDK5,
PPT2, TEX46, LDLR, RAB12, H2AC11, FA2H, VPS72, AZIN2, AFF4, RGS7, ZNF705A, ACAD11, ODAD2, MYOZ1, RRS1, ORMDL2, PDGFRL, SGCG, TYRP1, MCM10, FAM174C, AUP1, ZNG1F, SPNS1, SBDS,
IQUB, AKR1C1, IVL, SECISBP2L, KLRB1, ZNF552, AGFG1, ISY1-RAB43, POLGARF, SYNPO2, MINDY4, HIGD2A, NPS, TANK, NUP155, CD163L1, SKAP1, CACUL1, DNAJC17, PSMA8, GULP1, GPHB5, PCSK5, GSPT2, MMACHC,
CCDC163, FAM228B, SF3B6, UNC13B, AVPR1B, NIPAL1, COPS3, WDR81, MAPK1IP1L, BOD1, CARNMT1, PRPF6, NGDN, EXD2, LEMD3, PCDHA8, LOC101928965, CLEC4G, PIGK, OXSR1, SLC39A2, OR1M1, RHAG, ERAP1, XG,
SUMO4, ZNF747, MRPL42, OR52D1, NUP54, DGAT2, PATL2, B2M, RUBCN, CD1C, OR51B4, BNC2, KRTAP6-2, COQ8A, MYCBPAP, FBXO22, THADA, CDC27, SPINK5, TTR, WDR26, OR10AD1, OMA1, DNAAF3, SMOX,
DYNC2H1, CYBRD1, ARPC3, ITPKA, GNPAT, FSAF1, PYROXD1, CC2D1A, BRME1, SPAG8, OR2AP1, SLC38A1, MOGAT2, TRMT112, LACTB, CDH19, OR8U3, ARHGEF7, MYCBP2, SOWAHC, SEPTIN10, SCNN1G, TAF11L14, PRPF4, CDC26,
ZNF716, NECTIN4, XXYLT1, DDX56, PCDHA13, ZNRF1, UBOX5, TRIM22, NCOA3, WWP2, DUSP28, SCYGR10, GTF2IRD1, NUDT12, DYNC1I2, BEND4, PGGT1B, RAD23A, SELENOF, CEP44, TRAPPC3L, COPS6, HOXB3, HOXB6, PHC3,
GYPB, XAGE1A, WDR76, MFAP1, POU2AF2, ARHGEF9, CLEC16A, BNIP2, TRIM69, ZNF396, HPGDS, RPS29, EPX, FITM2, DNAJC24, DCDC1, ABAT, CLCN5, GTSF1, PLEKHG1, OR5D18, GSG1, TCEAL8, OR2S2, APOF,
RNASEL, TCEAL1, CCDC70, LHX8, IL6ST, RAET1E, TENM3, SEMG1, MAB21L2, ATF6, ZNF334, YTHDC2, SPATA9, OR52M1, NOL10, SHC1, IFNA17, TXLNG, STX3, OR10V1, TNN, RAB43, DDX3Y, MS4A4E, LCT,
OR9Q2, APOBEC1, DOK1, TCEAL9, FAM110B, CRPPA, TXNDC2, GPATCH8, PRPF40A, ATXN3, INTS8, GPR101, IL36RN, RAB3IP, WWC1, LZIC, NMNAT1, AGTRAP, TMLHE, RNPS1, CST11, FBXO8, PRKAA1, CCDC83, PPCS,
IL2RA, LAMTOR4, PGM2L1, MGME1, UBE3D, PCDHGC3, ATOH1, NPAS3, RASSF4, MTHFD2, RO60, CHST10, WSCD1, RAP1B, PRDM1, TSG101, KRT36, SYCP2, GUF1, YIPF7, TMED5, GPR15, SMIM26, NCAPG, MKKS,
TLE2, EBF4, GNAO1, GARNL3, DDX60, EDAR, ERMARD, DYNLT2, DACH1, PICALM, NSUN6, PWWP3B, OR1J1, DPP10, YPEL1, OPN1MW3, GPR55, KRTAP8-1, RNASE12, TNIP3, USP50, BCHE, SLCO4C1, ZNF248, ZNF800,
UBE2L5, LSM3, ZDHHC2, RNLS, IPO4, COG3, LRP10, LRRN1, ACOD1, FEZF2, ODAD1, KCNC1, ERN2, CSF2RB, GLYATL1B, ZSCAN22, DIO2, WBP2, LMAN2, ENTREP3, CCNH, PEDS1, SSUH2, NICN1, RWDD1,
HSFY2, SGPP2, ARL6, SLC25A19, ITPKB, BTN3A2, MIB2, CNOT10, PCDHGB2, ICE2, EPB41L1, ZNF407, FAM199X, SCN7A, EXOC4, GUCA1C, UMAD1, GRAP2, ANGPTL1, BFSP1, DSTN, FCF1, AREL1, PCDHA10, FAM180A,
BTBD8, SLC17A3, ZNF213, YIPF6, PCDHB12, TMEM161B, ANKRD45, CSTA, CTAGE8, PLPP6, SOCS4, KIFBP, TRIM26, DCLRE1C, NBPF12, TAS2R7, MBTPS2, WDTC1, ATOH7, CAPZA1, PARPBP, NUP37, DHPS, H2BC9, LTB4R2,
POLG2, HDGFL1, TMEM64, NECAB1, DNAJC13, NSMCE3, ADGRL3, FTHL17, ETS1, PLD3, SMG7, UQCRC2, RWDD3, PDZD11, EGFL7, KCNH8, TLE7, TBCCD1, CRYBG1, MAPKAP1, NEGR1, AGA, TNFSF18, ZNF501, CXCL10,
APLF, GJD4, CCL3, CRYAB, SAA2, SPOPL, HPS3, BYSL, MED20, GLIPR2, ASIC3, RABGAP1, ENO3, OXR1, NDUFAF5, OGFOD1, ACTL7B, BLOC1S4, SLC25A27, CYP39A1, GAP43, APOBEC3A_B, TMEM120B, AP3S1, ATG12,
HNRNPC, KRTAP20-1, USPL1, ZNF169, NUP133, FXYD6-FXYD2, GABBR1, SRSF4, SLC35F6, CENPA, MSANTD3-TMEFF1, NTS, EOGT, LMO2, AP3S2, ZSCAN25, ATP1A4, MTSS2, TMEM100, LMNTD1, DPYSL5, CLCA4, ISCU, MINDY1, PRUNE1,
OR4K1, ATP6V1H, FGF20, JPT1, SLC17A6, SEMG2, TAF13, DDI2, RUBCNL, TRAPPC10, APOC1, ZNF627, BPNT1, ADGRB3, TMED7-TICAM2, MKRN2, ACP7, ZC3H13, ZNF551, UGT2A3, EYA3, RIBC1, PRMT9, SMIM15, AMACR,
ATP2C1, LY6E, GJD3, NME9, RCAN1, SF3A2, BNIP3, SMIM8, MRPL54, MC4R, PRKD2, ARF6, KLHL40, FCSK, IL7, CALN1, PTGER4, OR6X1, BRF2, RAG1, SLC25A18, PNKD, TMEM186, IZUMO1, SRBD1,
RPS24, CXXC1, MRGPRD, ITGB1BP1, ASXL1, EXOC5, TNRC6C, PTP4A2, ZBTB10, U2AF1, GBE1, GMPS, CLDN24, PATE4, CTBP1, CCDC146, DPH3, OXNAD1, ACSL4, GLIPR1, TRMU, INTS7, DTL, PDHA2, AVEN,
CHRDL1, PTGS2, IFNA10, ZNF431, CFAP97D1, CT45A8, SNAPC1, PTPRZ1, POTEC, OSER1, HNRNPA3, CPSF3, ISL2, SYT3, KHDRBS1, FAM220A, SMIM10L3, MREG, CSNK2A2, FOXP1, LPCAT3, PDE5A, SLC2A3, OSBPL3, PTHLH,
GINS2, BOLA1, PLGLB2, SASH1, SGK3, FTSJ1, AK2, HAPLN2, NOL8, NAIP, STK36, RNF25, UNC5B, MRPS18C, TSPAN5, ZNF383, RBM41, RRAD, GPR19, PRR3, ZFAND6, OR6P1, MGST1, DPP9, SIL1,
RFXAP, RABIF, TPPP2, RAB9B, DNAJC1, LYRM2, PDZRN4, H2BC17, CDCA5, RNF150, CAMKK1, LGALS7B, BOD1L1, BUB1B-PAK6, KIF27, ZNG1C, RAMP2, MOCS3, SNAPC3, ATP7A, PGK1, SLIT3, IL33R, IL18R1, MRPL13,
GALK2, IER3, SPRING1, KLHL27, SPHKAP, NPHP1, ZNF514, RFPL4B, TAS2R9, CXCL9, CEP152, ZC3H4, OR1S2, SLC25A16, PPT1, SUN2, DNAL4, RHEX, CD33, DNAJC2, MICOS10, PSME3, OSBPL6, SEPTIN4, UBN2,
TMEM126B, MPZL3, IFI44, ACOX3, MORF4L2, RNASE6, ERVFRD-1, SH3D19, HPS6, EVX1, PHKB, MRC2, PPP2R3C, CCDC61, YRDC, FBXO4, ENO4, VXN, SLC48A1, GFER, CHST7, OR5H15, MMGT1, ZNF35, LYPLA2,
CELF2, HJV, PEX2, PPAN-P2RY11, NATD1, MORN2, DHX57, EHD4, OR2AE1, SLC7A13, GSX2, DPPA3, SNCG, SUN3, KRTAP17-1, FAM90A17, FAM90A16, FAM90A9, FAM90A15, FAM90A20, FAM90A5, FAM90A8, FAM90A18, FAM90A14, FAM90A3,
CYP3A7-CYP3A51P, THBS2, HCAR3, PRPF3, PPP4C, ACTA2, HAVCR2, ITK, HTR3B, EML6, FAM149B1, DHRS4, C4BPB, PDE6D, ABCC6, POMC, CLIC1, SFRP5, BCAS2, KDM4E, BUB1B, KRTAP6-1, ITM2B, RBM7, TP63,
SLC35F3, MRPS10, KDM1A, TTLL2, CYB561A3, FRS3, TOMM6, SERPINF1, DNAL1, EPN2, SIMC1, CENATAC, OR11L1, DNAJC25, DNAJC25-GNG10, G2E3, ANKHD1, PUS10, ATP6V1C2, KRT12, PXDC1, SFR1, PPP1R7, POLK, TDP1,
HADHA, FER, DHX34, CPT1C, SIRT1, AGPAT2, FAM90A10, BUD13, CYP2C18, SCRN3, CIRSR, LTF, INKA2, TIMM23, TIMM23B, GDF3, LCE7A, HERC2, SPRR5, CNOT1, THOC1, DTD2, FST, GPR34, TNFRSF19,
SIRPB1, SIPA1L2, CARD19, TGM3, COX15, HNRNPCL4, PCNX4, CIDEA, PCNP, AP4B1, MED27, CD2AP, MAN2A1, MOGAT3, HAPSTR1, TBC1D8, CNOT11, SND1, EDN3, OR11H2, FAT3, RB1, LYZ, MYO9B, HAUS8,
FERD3L, ARMCX5-GPRASP2, TTC5, ITPR3, NLRP1, RLIM, MMP25, KRTAP4-12, SETSIP, TSACC, GTF2A2, SELE, MAGEA11, ARTN, VGF, PITHD1, QKI, RANBP2, DDX18, UTY, OR5D13, TPI1, MNMIP1, OR2B8, IQSEC1,
SLC1A4, FKBP15, SLC31A1, FAM168B, TMEM165, NLGN1, OR2A25, PPP1R2, DYNLRB2, NOB1, ELOVL6, AKAP17A, SF3B3, COG4, PCNX1, GZF1, SV2A, EDEM3, MARVELD1, TMEM267, GPC5, CFAP54, DEFB113, ERH, AKIRIN2,
ADAMTS3, NUPR2, ZNF101, CCDC172, UTP3, RNF123, SLC16A10, GABRP, ZNF581, ZNF580, USP26, GIMAP6, SULT1C4, OR10S1, SNRPA1, SEC14L1, N4BP2, OR2C1, CDH15, MFSD1, SMN2, SMN1, EIF1AD, SMIM36, ZBED11,
CHRNB3, PCED1A, ALAS2, NAA60, TRAM2, PFDN6, IFNA8, BICRAL, TMEM62, PI3, KRTAP3-1, SRP19, ABHD8, CCL14, LUC7L3, CRTC1, ZNF506, OR51I1, HSF5, USP45, ADPRS, CCDC88C, CMKLR1, GPR152, CABP4,
FCGR2B, RERG, VPS52, RPS18, DEFB125, AGO3, TTC39A, PARP1, ZNF483, PRRT3, OR10A7, CLTB, BDH2, SUV39H1, CTTNBP2, SCD5, INSL5, LCE4A, RBBP9, GOSR2, SLC25A21, FAM163A, ADAM20, OR52E2, IL12RB2,
VWA7, YME1L1, MYH10, KLHL42, MANSC4, RHCE, KCND1, PRR23B, KIF20B, LAMTOR1, TOMT, ELP3, MESD, PLGLB1, ZCCHC10, FOXF2, FAM187B, ITPRIP, ATP11A, CYP27B1, PCDHB16, CLN5, PHF3, ASS1, ZNF688,
FURIN, EXOSC4, IQCF2, NPTN, SLC10A2, LSM5, AVL9, EMC2, CS, PAX6, BCCIP, PMF1-BGLAP, ADAM30, PLCXD2, H2AC4, HMBOX1, INTS9, BEST3, VHLL, LURAP1L, TMEM14B, SVEP1, AHCYL1, ZNF229, PLEKHB1,
ZBTB33, PANX3, TLNRD1, OR5P2, RAD51C, POLE3, ID1, HAUS1, ATP5F1A, COLEC12, EZR, DPEP3, HOXD9, CSTPP1, COX14, ZNF154, MRPS17, HS6ST3, RIN2, HEATR6, RAD18, FASTKD5, ZNF233, BCL7B, ZZZ3,
UNC5D, USP17L10, CHAD, CYP3A4, ZWILCH, COX7C, ANGPTL7, GLUL, HEATR5B, CHD3, CHIC1, RBMS3, LIPC, FZD6, TCTA, CALHM5, NCF4, KAT14, SMCP, LRTM1, ATG10, SLC71A1, C1QTNF7, COL1A2, PAPOLB,
OR2G6, ZNF100, MEOX2, DCTN4, C1QTNF3, RGS21, OCRL, MFAP5, LNX1, ESYT1, ZC3H10, OR10G2, KIFC1, NEDD4L, USP30, ABCF1, PRAC1, TRAFD1, IGFALS, ANKS1A, TAF11, SPTLC1, NFE2L1, TRMT11, SAMD9L,
SANBR, IL20RB, SPATA31D1, TTF1, TMEM52B, HPS5, PTPN18, KPNA4, OR13C4, ANGPT2, SSR4, MICU3, PSMB2, CCT2, RASGRF2, S100PBP, ZMYND12, SPAG9, KRTAP2-3, CEP15, GABRA1, TMEM141, PRKAB1, MON1A, CA8,
FNBP1L, PCDHB10, LHFPL1, SKA1, NPRL3, ENPP5, LYZL4, SUMF2, NFKBIB, RRP8, ILK, IL18, MED26, MYH9, SNX3, FBXO3, PCDHGC4, ERICH3, MAST2, HPGD, STX4, BCL2L14, KRT85, ADORA3, GTF2F2,
MTFR1, PURA, OR5L1, GCNT2, ARIH2, FAM217B, FKBP1C, TAS2R60, FNIP1, CKS1B, RANBP1, SORT1, KRT3, OR2AK2, MED4, ODF2, SLC13A2, TYW1B, ID2, CCNA1, HMGCR, ZNF227, OAS1, BBIP1, TRIM3,
OR51E2, OR51C1, WNT8A, SLC9A8, SERTM1, ARPIN-AP3S2, TAAR2, TTC9B, R3HCC1L, DSG2, PDE12, HGD, TRMT61B, MITD1, MRPL30, RAB3GAP2, NOD1, AWAT2, NACA2, TBX2, MPZL2, SERPINB8, GOT2, SSU72L5, CHGB,
DSG3, EBPL, FEM1C, CBLL2, SNX2, TADA2B, ZFYVE27, APH1A, NDUFS8, STBD1, CELA2A, PTGR3, TRAIP, ZRANB2, FUBP3, KRTAP10-3, PSMD6, AHSA1, VIPAS39, RASSF9, UBL7, SEMA4C, RPL3L, TLL1, APPBP2,
STAU1, TRIM68, PARVA, AGO4, IL17D, HPDL, DLX4, MYSM1, SERTAD4, FAT4, PDIA4, QSER1, RBM12, CPNE1, DRC8, NUS1, CHRM5, ALX1, DLX5, SRPX2, AP2M1, APOL1, ANKRD31, SLC26A7, WSB2,
KRT222, ZNF311, PLA1A, PTMS, TOM1L1, SNX14, MEIG1, FAM13C, DEFB124, DDIT4L, EGFL8, PRAMEF12, GTF2H2, DECR1, SURF1, SURF2, ATXN7L3B, P2RY14, PPIAL4E, PPIAL4C, AGAP5, CYB5D1, MLIP, ZFP64, HMHB1,
AMIGO2, SLC29A1, RPLP0, PPIC, CD36, CYP4Z1, MAFF, EEF1G, ELP4, IMMP1L, MMP15, ADGRD1, OR52L1, ANKRD52, HIPK4, LAMTOR2, SYN3, TMEM131, LY96, SSU72, PRKG1, ILDR1, LAMB1, IFI16, GUCY2F,
ZNF707, KBTBD12, H2AB1, H2AB2, KRTAP29-1, AGFG2, DEFB119, XPO6, PSMF1, HMGXB3, HDHD2, IL5, LEAP2, DPM2, OR6C2, ZNF41, EEF1AKMT3, IFT140, CRAMP1, IFT57, RGL4, MED23, HMSD, RGS18, FSIP2,
MEIS2, ACMSD, ZNF462, MED25, CHCHD7, PLAG1, CCNI, BAZ1B, FGF5, DAAM2, BLOC1S6, RPAP1, ZNF544, S100A13, GIT2, SPIRE2, MIGA1, HLA-DMB, POLH, CALM2, MANBA, TMBIM4, KIF4B, PAH, ASCL1,
MYLK3, PRSS38, CHD9NB, SSH2, ZNF415, CRBN, BRCA2, CATSPER2, ARID3B, GABRR3, ZCWPW1, TRIP4, PCLAF, GPR65, NAALAD2, HAS3, IL17F, PIGU, TRUB1, NAGPA, DUSP11, STK38, OR2W1, ATP6V1G2, UST,
SLC25A37, MARS1, YDJC, NEDD8, NEDD8-MDP1, HBP1, MBOAT1, COQ8B, SPAG1, WWP1, YWHAB, DDX25, PUS3, TP53, TP53BP1, METAP1, SCYGR3, INTU, TBX20, H3C13, EDNRA, CCDC18, H2BC21, ZP2, PLEK2,
RAET1G, REEP4, EFNB3, NT5C, SMIM17, GABRA6, FUZ, PDE8B, LIN7C, CCNG1, THAP10, BTG4, PLAA, SV2C, TSLIG3A, AK4, OR6K2, CXCL1, ANKRD66, INVS, PLCE1, ANTXRL, NUTM2E, GUCY2C, ZNF596,
COL28A1, SIX3, ELOB, KDM5D, LRPPRC, RCOR3, TMEM203, NDOR1, TLR8, FABP12, SERPINC1, WDHD1, CEACAM18, TBC1D7, OR5BS1, OTUB1, SLC44A5, MYPN, ATP5F1E, MCOLN1, MAGEB4, OLFML3, DMRT1, LNX2, SPSB2,
HIC1, OR2A14, MRLN, DDC, LRRC43, SHF, CH25H, FANCD2, OR4P4, ASB12, PSMD8, TP53BP2, VSIG1, ESF1, OTUD3, PCDH10, GTF2IRD2B, KIAA0040, ITPRID1, XAGE3, MED24, PPP3CC, ACYP2, CMSS1, GSTO1,
LRRN4CL, MPEG1, TMEM106A, LYAR, ZBTB49, PWWP2B, SRF, SHOX2, ADCY8, NAT16, MUSK, TMEM102, SPRY1, TPBG, LGR5, GGA2, SNX31, CD83, KMT5A, ACOXL, SMIM3, TAF1L, IARS2, CLDN8, PDYN,
IFIT2, ASTN1, GLIPR1L1, FBXL4, FBXO9, RMDN2, PPEF2, GPANK1, TOPBP1, GDF6, DAZL, IFT27, SHKBP1, HOXA1, TOGARAM1, CHRM2, IMMT, OR8D1, RSRC2, KNTC1, TNPO3, PARD3B, PPRC1, MX1, SKA2,
CLDN1, CLDN16, ATP13A1, CISD2, OR6B2, NSFL1C, ST3GAL2, SMNDC1, PRR20G, NDUFA12, RXFP3, ART5, LSM4, ACSM3, SYNPO, OR1E1, TBKBP1, METTL14, SNURF, GNB1L, RTL10, AP4E1, CTNNA3, SPRR4, MRPL18,
TCP1, SENP6, DIAPH3, SPPL2A, BDKRB1, OR10A6, GET1, MFNG, ARL10, OR7D4, NPIPB12, CENPK, SNX11, IRF4, ZNF366, CCDC30, OR51M1, MPHOSPH8, PROC, NUDC, GPATCH3, ZBTB14, LHFPL5, HMCN1, ZNF564,
ZFYVE19, SMIM43, BRI3BP, GPR158, IRGM, PCDHGA4, TRIM31, SPACA5B, PRIM1, ADGRG7, FERMT2, DENND1C, UBA7, FOXRED1, DR1, SRPRA, SCYGR7, MYADM, PITRM1, PPP1R3A, MATR3, MYH6, ARMCX3, FKTN, SLC22A31,
TM2D1, YIPF1, ZNF821, DCTN5, PALB2, PNPLA7, BCLAF1, ESPL1, SAA2-SAA4, TIMM17A, GLYATL3, OR6C75, LRR1, CMKLR2, CPA6, RTTN, CCNL1, PARP10, ZNF493, ZNF723, LTC4S, CLDN22, PNRC2, HSPA4L, ABI2,
YTHDF1, TDO2, PFKM, GTF3A, CPHXL, POC1B, TSHZ2, ANO5, BCL2L11, OR4B1, SUPT7L, ACOX1, TEN1, NSF, ARHGEF10L, PCDHA12, GZMA, HERC1, AASDHPPT, MYH1, TYW3, DNAH7, LZTS1, CLCN6, MTHFR,
CHGA, LILRB4, HMCES, VAV1, SPATA13, PAXBP1, CFAP126, DFFA, PEX14, SIRPD, SUCLG2, CCL20, NISCH, TMPRSS13, ZNF775, SCN2B, CEP126, STEAP1, SCN1A, KLHDC10, RBM33-DT, FAM20B, ZNF678, TOP1MT, TMEM106C,
RPL41, KERA, OR4C12, CT83, SLC25A2, CCNT1, FPR1, DENND1B, KAT2A, MSMO1, BBOX1, MRPS31, SPINK9, CXCR6, HOMER3, ST6GALNAC5, ZNF22, LRTM3, ADAT3, SCAMP4, PAICS, FGA, HAO2, HESX1, APPL1,
ISG20, DMTF1, SAR1B, MRPL38, DCST2, DCST1, TRAM1L1, NUP210L, ADGRF1, HIRIP3, ZC2HC1A, TBX3, SOD3, PPIB, DSCAM, DAAM1, PTEN, SDR42E2, SIDT1, ASCC1, NPM1, DNAJB9, THAP5, PNPLA8, CALCB,
OR13C3, ST3GAL6, H2AC19, ARMC1, NOP14, GRK4, SEC31B, COX5B, EDEM1, MS4A6E, NCR3LG1, HCN3, TOR3A, DLC1, UBXN10, MAX, RORB, CCDC63, CIBAR1, DGKA, APOBEC3B, CD22, MCHR1, MIX23, STARD6,
CFAP90, UGT1A10, IFNL3, MTO1, HUS1, CGAS, TMED9, MXD1, PPM1G, RAD54B, WDR41, BEX4, TAS2R38, KLF7, CCL23, MAP3K5, RNASEH2C, WFDC11, LRRC66, TMEM161A, TSEN54, MTMR2, CASKIN2, ANAPC11, TSKU,
ABHD1, PPP1R27, SELENOP, ABCB1, GJC3, KRTAP21-2, CLSTN3, NLRP4, TNPO1, ZC3H11B, GPR155, MAGEB17, LCMT2, PLEKHM2, SLC9A5, HPCAL1, UGT2B15, GTF2H1, SLC2A14, NKX2-6, ZSWIM8, RHOBTB1, CCL13, PIDD1, TRIM62,
TBC1D17, TXNIP, EDC4, FOXP3, SPATA6L, GPR50, ABHD16A, CFP, EIF4G2, IFNA4, LPAR1, SCAMP5, TXN2, CNGB3, SRSF2, NMT1, JMY, DMGDH, RAB1A, POPDC3, TMEM35A, TXNDC11, SPNS2, CELA2B, PDHX,
GTF2A1, TMEM207, VRK3, SMPDL3A, TBPL1, C2CD2L, DPPA4, TMEM214, MGMT, TMEM139, DEFA4, AOX1, GRK3, MAP10, H2BC13, UCK1, SHROOM4, PIK3R4, NUP42, SLC38A3, SLC33A1, PLEKHO1, SLC6A20, PAPOLG, TELO2,
CCDC88B, CCDC169-SOHLH2, DAOA, SLC35A5, SNRPF, REP15, BCL2L1, PAK1IP1, SLCO6A1, GAL3ST1, KRT37, HSD17B13, RPL19, NPBWR1, ZNF705B, KRT4, IL23A, SPRR1A, CATIP, LENEP, SCAND1, TAF7, EPCIP, SOFU1, TAS2R16,
TMC1, GABRB2, FANCD2OS, TAS2R30, MED12, ILRUN, KRTAP1-5, SLC22A6, FBP1, RTF1, CHURC1-FNTB, SART3, SMC5, TSPAN17, MLF1, ERLEC1, CPNE9, ZNF585B, UGGT2, NEUROG1, CTSC, SCUBE2, OIT3, SEMA3B, OR7D2,
CALM3, ESYT2, IPMK, SPTLC3, OR2B6, ARMCX4, SMC3, COLQ, VN1R1, AHNAK, RNASE9, ECM1, TIMM10, CYB561D1, SPATA7, UNC50, COA5, MANEA, NEDD4, SRGN, ELAC2, MTIF2, STYXL2, TNFSF10, AMN1,
PPOX, STEAP4, SLC35B4, VNN1, CPAMD8, HBB, KRTAP27-1, AEBP2, NFKB1, MAGEB6, MMP27, RC3H2, PI4K2B, CATSPERQ, SACK1B, KBTBD3, MRGPRX2, SUGT1, FBXO45, MC1R, FOXN4, EMSY, DDX59-AS1, DNAJC5G, RALYL,
CFAP74, URB1, NUDT4B, FAM181A, HTR1B, MFSD8, FAM151B, ATP10D, ZNF792, MKLN1, OR2G3, UBE2D3, PARD3, MICAL1, SMPD1, RALA, FASLG, MORN1, MTBP, CCDC62, LCN9, ABT1, DEFB114, STAP1, MYO1H,
SRPK2, LRRCC1, TGFBRAP1, KRT13, REST, JARID2, CACNA2D4, GSK3B, SKIDA1, NR1H3, PLEKHJ1, IFNE, PPIP5K2, GIN1, XIRP1, XPO4, HS6ST1, SP9, CRYBB3, PRPF38B, TLR1, TLR6, OR2T5, RASD1, ASB5,
SLC49A4, IGSF10, H3-4, UXT, SLC27A6, OR5L2, TTC13, ARV1, ZEB1, MAEA, KDM3B, MC2R, ZFX, OARD1, SFRP4, EPOR, LEPROT, SPATA2, PCDHA6, OR1D5, RABGEF1, MYLK4, UNC5CL, KRTAP25-1, GMNN,
ZNF382, SLCO1C1, CCM2, LMOD3, ACSM6, SLC26A4, SCHIP1, CGNL1, OR10R2, UCN3, GCHFR, CLASP2, MSR1, CFHR1, ZNHIT1, SCN9A, CTAGE15, CACNG8, TMEM179, NCF1, TOX4, VSIG8, LSMEM2, POU2AF3, C5AR2,
PSMC4, MYC, VASP, TFAP2D, NR1H4, MAGEB5, COL4A2, HORMAD1, B4GALT5, PRKAB2, CYTIP, RDH16, PQBP1, GDAP1L1, CCNA2, TMEM144, TRMT10B, YPEL3, CHRM3, PRELID2, DLGAP5, RPL35A, PFN2, AMY1B, NHS,
OR2T4, PDLIM3, RFX4, RNF19A, NR2E3, RBM27, NDUFV2, POTEG, PHYH, KCNJ15, WDR75, KCNN2, FKBP10, P3H4, OLIG1, PCM1, TUT4, ARID3C, VARS1, GOLGA7, PLEKHG7, HMGB1, PDE7A, MYO1F, MAT2B,
ST20-MTHFS, ERG, SLC35A3, SLC17A1, THEMIS, HBZ, ECI2, TTC36, PSTPIP1, CAPN10, KDM4C, PODXL, HDAC5, UFSP2, NEUROD4, PSMC1, CFAP96, TACR2, SLC8A3, SLC24A4, GUCA2A, EPHX3, KRTAP10-5, FGF10, EIF2AK4,
CSE1L, PPP2R1B, CRYGB, ATP6V1B2, DCAF8L2, ZNF257, RPS10-NUDT3, SULT6B1, IL21, ZBTB9, KCNQ4, SH3BGRL2, RIOK3, NINJ1, ALG9, PLPPR3, ZBED6, ZC3H11A, POLN, HAUS3, PLCB1, NDUFB9, TATDN1, TARM1, DAW1,
NAPG, PACC1, G0S2, MUC15, MRPL15, EIF3I, TMCC1, GATA1, NFKBIZ, HSD3B1, GABRG3, MSL2, VEGFA, PDXDC1, TRNP1, USP17L7, RPL30, PPFIBP2, ALDH6A1, LIN52, COG8, CT45A7, CT45A10, PLEKHH1, CHAC2,
AFTPH, GFM2, SEC23B, PPL, UBQLNL, CDH2, CASP2, RTKN2, TUBB4B, BTN3A1, PTPN2, RAB14, NR2C1, OCSTAMP, NCOA4, ARAF, TDRD3, ACO1, COA6, GPR25, LAMA4, CDNF, CSRP1, KRT32, STAMBP,
CNTLN, COX6B1, IGLL5, KLHL29, ZMAT4, DDX20, AFG1L, CTSK, SMIM13, NOSTRIN, GKAP1, GRIA1, HOXB7, SUPT20HL1, ADH1C, CDK6, TLR7, FAM47E-STBD1, ENTREP1, ATP2B4, GCLC, DYNAP, ZDHHC17, IL18RAP, SPAG16,
CDH17, OR5M3, BUB1, OR4C5, TMC2, CEACAM6, OR56B4, IQCF5, PLEKHA3, PIK3R3, SAXO6, RBSN, TMEM131L, ZNF418, SEC61G, UBP1, TACO1, LORICRIN, TAGLN3, SGO1, XPC, PAPPA2, PATE3, FAM111A, DMRT2,
EPB42, CYP4V2, XPO5, ADIPOQ, ZNF117, IMPACT, RPF1, MAP4K3, ZNF839, EIF2B2, DEFB4A, ZFP36L2, ADAMTS12, TSSK3, COCH, DPPA5, CDCA8, AIRIM, CYP2J2, LGALS4, STX5, CEP20, METTL6, SLC24A5, IFT54,
DYSF, VIPR2, MRPL11, MS4A7, MS4A14, MSANTD3, GLRA1, UQCRFS1, SAP30BP, RECQL5, MZF1, TTLL10, CATSPER1, SHISAL2A, KRTAP5-11, VPS33A, ISYNA1, KTI12, ALKBH5, IER5, GAPVD1, OTOGL, HOXB5, EEIG2, HCAR2,
CCDC191, WDR24, CMAS, DLX1, BSND, ADCYAP1, OGG1, RNF128, YWHAZ, NUB1, OR6C74, DORIP1, CCDC178, SOCS5, BCR, ATP6V1C1, CMTR2, RCBTB2, HSPE1-MOB4, RABL2B, MMP2, SPMAP2L, BBS12, MUCL3, ZRANB3,
COL10A1, MTMR14, SNW1, ILDR2, MAEL, MRPS11, MRPL46, LRP6, PTPN21, FAM90A13, TMX1, ARHGEF6, LRAT, MTHFD1, CHCHD2, DAZAP2, UTP14C, EIF4EBP2, EMC10, ACKR2, HIGD1A, SNX25, HOXB2, FAM24B, CFAP70

Gene set: HOXD12::ELK1
Link: https://jaspar.elixir.no/matrix/MA1958.2
